amine binding
Rattus norvegicus, Gene Ontology annotations

Binding to an amine, a weakly basic organic compound that contains an amino or a substituted amino group.

Identifier: GO:0043176
Parent terms: is a binding
Child terms with annotated genes: polyamine binding (4); serotonin binding (11); 1-(4-iodo-2,5-dimethoxyphenyl)propan-2-amine binding (2)
Aspect: molecular function
Evidence codes: IDA direct assay; IPI physical interaction

Genes annotated directly (5):
- Adrb1 (adrenoceptor beta 1): enables, IPI with clenbuterol PMID:6289140
- Aldh9a1 (aldehyde dehydrogenase 9 family, member A1): enables, IDA PMID:10467734
- Hmbs (hydroxymethylbilane synthase): enables, IPI with porphobilinogen PMID:9344466
- Hrh3 (histamine receptor H3): enables, IPI with Thioperamide PMID:10869375
- Slc6a3 (solute carrier family 6 member 3): enables, IDA PMID:15763134; IPI with CHEBI:177883 PMID:15763134

Further genes annotated to more specific terms (15):
Htr4, Htr1f, Maoa, Htr1a, Amd1, Htr2a, Htr2b, Sbp, Htr1b, Htr2c, Sat1, Htr3a, Htr1d, Satl1, Slc6a4
